Factor: CTCFL (CCCTC-binding factor like) (part 7 of 7)
Species: Homo sapiens
Database: GTRD 20.06
Method: at least one ChIP-seq meta-cluster of the factor in the promoter, -1000 to +100 bp from the transcription start site

Bound genes, continued:
SP2, SP3, SP4, SP5, SP6, SP7, SP8, SP9, SPA17, SPAAR, SPACA1, SPACA5, SPACA6, SPACA9, SPAG1, SPAG16, SPAG17, SPAG4, SPAG5, SPAG6, SPAG7, SPAG8, SPAG9, SPART, SPART-AS1,
SPAST, SPATA1, SPATA13, SPATA17, SPATA18, SPATA2, SPATA20, SPATA24, SPATA2L, SPATA33, SPATA4, SPATA41, SPATA6, SPATA6L, SPATA7, SPATC1L, SPATS1, SPATS2, SPATS2L, SPC24, SPC25, SPCS1, SPCS2, SPCS3, SPCS3-AS1,
SPECC1, SPECC1-DT, SPECC1L, SPECC1L-ADORA2A, SPEF1, SPEF2, SPEG, SPEN, SPEN-AS1, SPESP1, SPG11, SPG21, SPHK1, SPHK2, SPHKAP, SPICE1, SPIDR, SPIN1, SPIN2B, SPIN3, SPIN4, SPINDOC, SPINK2, SPINT1, SPINT1-AS1,
SPINT2, SPIRE1, SPIRE2, SPMAP2, SPMIP4, SPNS1, SPNS2, SPO11, SPOCD1, SPOCK1, SPOCK2, SPOCK3, SPON2, SPOPL, SPOUT1, SPPL2A, SPPL2B, SPPL3, SPR, SPRED1, SPRED2, SPRED3, SPRING1, SPRTN, SPRY1,
SPRY2, SPRY4, SPRYD3, SPRYD4, SPRYD7, SPSB1, SPSB3, SPSB4, SPTAN1, SPTB, SPTBN1, SPTBN4, SPTBN5, SPTLC1, SPTLC2, SPTLC3, SPTSSA, SPTSSB, SPTY2D1, SPX, SQLE, SQLE-DT, SQOR, SQSTM1, SRA1,
SRBD1, SRC, SRCAP, SRCIN1, SRD5A1, SRD5A3, SRD5A3-AS1, SREBF1, SREBF2, SREK1, SREK1IP1, SRF, SRFBP1, SRGAP1, SRGAP2, SRGAP2B, SRGAP3, SRI, SRM, SRP14, SRP14-DT, SRP19, SRP54, SRP68, SRP72,
SRP72P2, SRP9, SRPK1, SRPK2, SRPK2P1, SRPRA, SRPRB, SRR, SRRD, SRRM1, SRRM2, SRRM2-AS1, SRRM3, SRRM4, SRRM5, SRRT, SRSF1, SRSF10, SRSF11, SRSF12, SRSF2, SRSF3, SRSF4, SRSF5, SRSF6,
SRSF7, SRSF8, SRSF8CP, SRSF9, SRXN1, SS18, SS18L1, SS18L2, SSB, SSBL5P, SSBP1, SSBP2, SSBP3, SSBP3P4, SSBP3P5, SSBP4, SSC4D, SSC5D, SSH1, SSH2, SSH3, SSNA1, SSPN, SSR1, SSR2,
SSR3, SSR4, SSR4P1, SSRP1, SSTR1, SSTR2, SSTR4, SSU72, SSU72-AS1, SSX2IP, ST13, ST14, ST20, ST20-MTHFS, ST3GAL1, ST3GAL2, ST3GAL3, ST3GAL4, ST3GAL5, ST3GAL6, ST6GAL1, ST6GAL2, ST6GALNAC2, ST6GALNAC3, ST6GALNAC4,
ST6GALNAC5, ST6GALNAC6, ST7-AS1, ST7-OT4, ST7L, ST8SIA1, ST8SIA2, ST8SIA4, ST8SIA5-DT, ST8SIA6, STAB1, STAB2, STAC, STAC2, STAG1, STAG1-DT, STAG2, STAG3, STAG3L3, STAG3L5P, STAM, STAM-DT, STAM2, STAMBP, STAMBPL1,
STAP2, STARD10, STARD13, STARD3, STARD3NL, STARD4, STARD5, STARD6, STARD7, STARD8, STARD9, STAT1, STAT3, STAT4-AS1, STAT5A, STAT5B, STAT6, STAU1, STAU2, STC2, STEAP1, STEAP2, STEAP2-AS1, STEAP4, STIL,
STIM1, STIM1-AS1, STIM2, STIM2-AS1, STIMATE, STIMATE-MUSTN1, STING1, STIP1, STK10, STK11, STK16, STK17A, STK17B, STK24, STK25, STK26, STK3, STK31, STK32A, STK32B, STK32C, STK33, STK35, STK36, STK38,
STK38L, STK4, STK4-DT, STK40, STKLD1, STMN1, STMN2, STMN3, STMP1, STN1, STOM, STOML1, STOML2, STON2, STOX1, STPG1, STPG2, STRA6, STRA8, STRADA, STRADB, STRAP, STRBP, STRIP1, STRIP2,
STRN, STRN3, STRN4, STT3A, STT3A-AS1, STT3B, STUB1, STUB1-DT, STUM, STX10, STX11, STX12, STX16, STX16-NPEPL1, STX17, STX18, STX18-AS1, STX1A, STX1B, STX2, STX3, STX4, STX6, STX8, STXBP1,
STXBP2, STXBP3, STXBP4, STXBP5, STXBP5-AS1, STXBP5L, STXBP6, STYK1, STYX, STYXL1, SUB1, SUCLA2, SUCLA2-AS1, SUCLG1, SUCLG2-DT, SUCO, SUDS3, SUFU, SUGCT, SUGP1, SUGP2, SUGT1, SUGT1-DT, SUGT1P1, SUGT1P3,
SUGT1P4-STRA6LP, SUGT1P4-STRA6LP-CCDC180, SULF1, SULF2, SULT1A1, SULT2B1, SULT4A1, SULT6B1, SUMF2, SUMO2, SUMO3, SUN1, SUN2, SUN3, SUOX, SUPT16H, SUPT20H, SUPT20HL2, SUPT3H, SUPT4H1, SUPT5H, SUPT6H, SUPT7L, SUPV3L1, SURF1,
SURF2, SURF4, SUSD1, SUSD3, SUSD4, SUSD5, SUSD6, SUV39H2, SUZ12, SV2B, SVBP, SVIL, SVIL-AS1, SVIP, SVOPL, SWAP70, SWI5, SWT1, SYAP1, SYBU, SYCE1, SYCE1L, SYCE2, SYCE3, SYCN,
SYCP2, SYDE2, SYK, SYMPK, SYN1, SYN2, SYN3, SYNC, SYNCRIP, SYNCRIPP1, SYNDIG1L, SYNE1, SYNE1-AS1, SYNE2, SYNE3-AS1, SYNGAP1, SYNGR1, SYNGR2, SYNGR3, SYNGR4, SYNJ1, SYNJ2, SYNJ2BP, SYNJ2BP-COX16, SYNM,
SYNPO, SYNPO2, SYNRG, SYP, SYPL1, SYS1, SYS1-DBNDD2, SYT10, SYT11, SYT12, SYT14, SYT17, SYT2, SYT3, SYT4, SYT5, SYT6, SYT7, SYT8, SYT9, SYT9-AS1, SYTL1, SYTL2, SYTL3, SYTL4,
SYVN1, SZRD1, SZT2, TAB1, TAB2, TAC1, TACC1, TACC2, TACC3, TACO1, TACR1, TADA1, TADA2A, TADA2B, TADA3, TAF10, TAF11, TAF12, TAF13, TAF15, TAF1A, TAF1A-AS1, TAF1B, TAF1C, TAF1D,
TAF2, TAF3, TAF4, TAF4B, TAF5L, TAF6, TAF6L, TAF7, TAF8, TAF9, TAFA2, TAFA4, TAFA5, TAFAZZIN, TAGLN, TAGLN2, TAL1, TALDO1, TAMALIN, TAMM41, TANC1, TANC2, TANGO2, TANGO6, TANK,
TAOK1, TAOK2, TAOK3, TAP1, TAP2, TAPBP, TAPBPL, TAPT1, TAPT1-AS1, TARBP1, TARBP2, TARDBP, TARS1, TARS2, TARS3, TAS1R1, TASOR, TASOR2, TASP1, TAT-AS1, TATDN1, TATDN2, TATDN3, TAX1BP1, TAX1BP1-AS1,
TAX1BP3, TBC1D1, TBC1D10A, TBC1D10B, TBC1D12, TBC1D13, TBC1D14, TBC1D16, TBC1D17, TBC1D19, TBC1D2, TBC1D20, TBC1D22A, TBC1D22B, TBC1D23, TBC1D24, TBC1D25, TBC1D2B, TBC1D30, TBC1D31, TBC1D32, TBC1D4, TBC1D5, TBC1D8, TBC1D8-AS1,
TBC1D8B, TBC1D9, TBC1D9B, TBCA, TBCB, TBCCD1, TBCD, TBCEL, TBCK, TBK1, TBKBP1, TBL1X, TBL1XR1, TBL2, TBL3, TBP, TBPL1, TBPL2, TBR1, TBX1, TBX10, TBX18, TBX2, TBX20, TBX21,
TBX3, TBX4, TBX6, TBXA2R, TBXAS1, TC2N, TCAF1, TCAIM, TCAM1P, TCEA1, TCEA2, TCEANC, TCEANC2, TCERG1, TCERG1L, TCF12, TCF19, TCF24, TCF25, TCF3, TCF4, TCF7, TCF7L1, TCF7L1-IT1, TCF7L2,
TCFL5, TCHP, TCIRG1, TCL1A, TCN1, TCOF1, TCP1, TCP11L1, TCP11L2, TCTA, TCTN1, TCTN2, TCTN3, TDG, TDH, TDH-AS1, TDP1, TDP2, TDRD10, TDRD12, TDRD3, TDRD5, TDRD6, TDRD6-AS1, TDRD7,
TDRD9, TDRKH, TDRKH-AS1, TDRP, TEAD1, TEAD2, TEAD3, TEAD4, TEC, TECPR1, TECPR2, TECR, TEDC1, TEDC2, TEDC2-AS1, TEF, TEFM, TEKT2, TEKT4, TEKTIP1, TELO2, TEN1, TEN1-CDK3, TENM2, TENM3,
TENM4, TENM4-AS1, TENT2, TENT4A, TENT4B, TENT5A, TENT5B, TENT5C, TENT5C-DT, TENT5D, TEP1, TEPSIN, TERF1, TERF2, TERT, TES, TESC, TESK1, TESK2, TESMIN, TESPA1, TET1, TET2, TET3, TEX10,
TEX11, TEX14, TEX19, TEX2, TEX22, TEX26-AS1, TEX26-AS2, TEX261, TEX264, TEX29, TEX30, TEX38, TEX41, TEX48, TEX53, TEX55, TEX9, TFAM, TFAP2A, TFAP2C, TFAP2E, TFAP2E-AS1, TFAP4, TFB2M, TFCP2,
TFCP2L1, TFDP1, TFDP2, TFE3, TFEB, TFG, TFIP11, TFIP11-DT, TFPI2, TFPT, TFR2, TFRC, TGDS, TGFA, TGFB1, TGFB1I1, TGFB2, TGFBI, TGFBR1, TGFBR3, TGFBR3L, TGFBRAP1, TGIF1, TGIF2, TGIF2-RAB5IF,
TGILR, TGM2, TGOLN2, TGS1, TH, TH2LCRR, THADA, THAP1, THAP10, THAP11, THAP12, THAP2, THAP3, THAP4, THAP5, THAP7, THAP7-AS1, THAP8, THAP9, THAP9-AS1, THBD, THBS1, THBS3, THBS3-AS1, THBS4,
THBS4-AS1, THEM4, THEM6, THEMIS2, THG1L, THNSL1, THNSL2, THOC1, THOC2, THOC3, THOC5, THOC6, THOC7, THOP1, THRA, THRAP3, THRB, THSD1, THSD4, THSD7B, THTPA, THUMPD1, THUMPD2, THUMPD3, THUMPD3-AS1,
THY1, THYN1, TIA1, TIAL1, TIAM1, TIAM1-AS1, TICAM1, TICAM2, TICRR, TIE1, TIFA, TIGAR, TIGD1, TIGD2, TIGD3, TIGD4, TIGD5, TIGD6, TIGD7, TIGIT, TIMCC, TIMELESS, TIMM10, TIMM10B, TIMM13,
TIMM17A, TIMM17B, TIMM21, TIMM22, TIMM23, TIMM23B, TIMM29, TIMM44, TIMM50, TIMM8A, TIMM8B, TIMM9, TIMMDC1, TIMP1, TIMP3, TINAGL1, TINCR, TINF2, TIPARP, TIPE1, TIPE2, TIPE3, TIPIN, TIPRL, TIRAP-AS1,
TJAP1, TJP1, TJP2, TJP3, TK1, TK2, TKFC, TKT, TLCD1, TLCD2, TLCD3A, TLCD3B, TLCD4, TLCD4-RWDD3, TLCD5, TLDC2, TLE1, TLE1-DT, TLE2, TLE3, TLE4, TLE5, TLE6, TLK1, TLK2,
TLL1, TLL2, TLN1, TLN2, TLNRD1, TLR1, TLR3, TLR5, TLR6, TLX3, TM2D1, TM2D2, TM2D3, TM4SF1, TM4SF1-AS1, TM4SF18, TM4SF19-AS1, TM4SF4, TM6SF1, TM6SF2, TM7SF2, TM7SF3, TM9SF1, TM9SF2, TM9SF3,
TM9SF4, TMA16, TMA7, TMA7B, TMBIM1, TMBIM4, TMBIM6, TMC1, TMC4, TMC5, TMC6, TMC7, TMC8, TMCC1, TMCC1-DT, TMCC2, TMCC3, TMCO1, TMCO4, TMCO6, TMED1, TMED10, TMED2, TMED3, TMED4,
TMED5, TMED7, TMED7-TICAM2, TMED8, TMED9, TMEFF1, TMEFF2, TMEM101, TMEM102, TMEM105, TMEM106A, TMEM106B, TMEM106C, TMEM107, TMEM108, TMEM109, TMEM109-DT, TMEM11, TMEM11-DT, TMEM114, TMEM115, TMEM116, TMEM117, TMEM120A, TMEM120B,
TMEM121, TMEM123, TMEM123-DT, TMEM126A, TMEM126B, TMEM127, TMEM128, TMEM129, TMEM130, TMEM131, TMEM131L, TMEM132A, TMEM132B, TMEM132D, TMEM132E, TMEM132E-DT, TMEM134, TMEM135, TMEM138, TMEM140, TMEM143, TMEM145, TMEM147, TMEM147-AS1, TMEM14A,
TMEM14B, TMEM14B-DT, TMEM14C, TMEM150A, TMEM150C, TMEM151B, TMEM154, TMEM158, TMEM160, TMEM161A, TMEM161B, TMEM161B-DT, TMEM163, TMEM164, TMEM165, TMEM167B, TMEM168, TMEM169, TMEM17, TMEM170A, TMEM170B, TMEM171, TMEM175, TMEM177, TMEM178A,
TMEM178B, TMEM179, TMEM179B, TMEM18, TMEM18-DT, TMEM182, TMEM183A, TMEM184A, TMEM184B, TMEM184B-AS1, TMEM185B, TMEM186, TMEM187, TMEM191A, TMEM191B, TMEM192, TMEM198, TMEM198B, TMEM200A, TMEM200B, TMEM200C, TMEM201, TMEM203, TMEM205, TMEM208,
TMEM209, TMEM213, TMEM214, TMEM215, TMEM216, TMEM217, TMEM219, TMEM220, TMEM221, TMEM222, TMEM223, TMEM225B, TMEM229A, TMEM229B, TMEM230, TMEM231, TMEM232, TMEM234, TMEM235, TMEM237, TMEM240, TMEM242, TMEM243, TMEM245, TMEM248,
TMEM25, TMEM250, TMEM253, TMEM254, TMEM255B, TMEM256, TMEM258, TMEM259, TMEM260, TMEM263, TMEM263-DT, TMEM266, TMEM267, TMEM268, TMEM272, TMEM275, TMEM30A-DT, TMEM33, TMEM35B, TMEM37, TMEM38A, TMEM38B, TMEM39A, TMEM39B, TMEM40,
TMEM41A, TMEM41B, TMEM42, TMEM43, TMEM44, TMEM45A, TMEM47, TMEM50A, TMEM50B, TMEM51, TMEM51-AS1, TMEM52, TMEM53, TMEM54, TMEM59, TMEM60, TMEM61, TMEM62, TMEM63A, TMEM63B, TMEM63C, TMEM64, TMEM65, TMEM67, TMEM68,
TMEM69, TMEM70, TMEM72, TMEM74, TMEM74B, TMEM79, TMEM80, TMEM82, TMEM87A, TMEM87B, TMEM88, TMEM8B, TMEM9, TMEM91, TMEM94, TMEM97, TMEM98, TMEM9B, TMF1, TMOD1, TMOD2, TMOD3, TMPO, TMPO-AS1, TMPOP2,
TMPPE, TMPRSS12, TMSB10, TMSB15B, TMSB4X, TMSB4XP4, TMT1B, TMTC1, TMTC2, TMTC3, TMTC4, TMUB1, TMUB2, TMX1, TMX2, TMX2-CTNND1, TMX3, TMX4, TNC, TNF, TNFAIP1, TNFAIP2, TNFAIP3, TNFAIP8, TNFRSF10A,
TNFRSF10A-DT, TNFRSF10B, TNFRSF10B-AS1, TNFRSF10C, TNFRSF11A, TNFRSF12A, TNFRSF13C, TNFRSF14, TNFRSF18, TNFRSF19, TNFRSF1A, TNFRSF1B, TNFRSF21, TNFRSF25, TNFRSF8, TNFSF12, TNFSF12-TNFSF13, TNFSF13, TNFSF13B, TNFSF9, TNIK, TNIP1, TNIP2, TNK1, TNK2,
TNKS, TNKS2-DT, TNNC2, TNNT1, TNNT2, TNPO1, TNPO2, TNPO3, TNR, TNRC18, TNRC6A, TNRC6B, TNRC6C, TNRC6C-AS1, TNS1, TNS2, TNS2-AS1, TNS3, TNXB, TOB1, TOB1-AS1, TOB2, TOE1, TOGARAM1, TOGARAM2,
TOLLIP, TOLLIP-DT, TOM1, TOM1L1, TOM1L2, TOMM20, TOMM20L, TOMM22, TOMM34, TOMM40, TOMM40L, TOMM5, TOMM6, TOMM7, TOMM70, TONSL, TOP1MT, TOP2A, TOP2B, TOP3A, TOP3B, TOP6BL, TOPBP1, TOR1A, TOR1AIP1,
TOR1AIP2, TOR1B, TOR2A, TOR3A, TOR4A, TOX, TOX-DT, TOX2, TOX3, TOX4, TP53, TP53BP1, TP53BP2, TP53I11, TP53I13, TP53I3, TP53INP2, TP53TG1, TP53TG5, TP73, TPBG, TPCN1, TPCN2, TPD52, TPD52L1,
TPD52L2, TPGS1, TPGS2, TPH2, TPI1, TPI1P2, TPK1, TPM1, TPM3, TPM3P9, TPM4, TPMT, TPP1, TPP2, TPPP, TPPP3, TPR, TPRA1, TPRG1L, TPRG1LP1, TPRN, TPSG1, TPST1, TPT1, TPTE,
TPTE2P7, TPTEP1, TPX2, TRA2A, TRA2B, TRABD, TRABD-AS1, TRABD2B, TRADD, TRAF1, TRAF2, TRAF3, TRAF3IP2, TRAF3IP2-AS1, TRAF4, TRAF5, TRAF6, TRAF7, TRAIP, TRAK1, TRAK2, TRAM1, TRAM2, TRAM2-AS1, TRAP1,
TRAPPC10, TRAPPC11, TRAPPC12, TRAPPC13, TRAPPC14, TRAPPC2, TRAPPC2L, TRAPPC3, TRAPPC4, TRAPPC5, TRAPPC6A, TRAPPC6B, TRAPPC8, TRAPPC9, TRAV10, TRAV12-1, TRAV12-2, TRAV13-1, TRAV13-2, TRAV17, TRAV18, TRAV2, TRAV20, TRAV25, TRAV3,
TRAV35, TRAV39, TRAV40, TRAV41, TRAV5, TRAV6, TRAV8-2, TRAV8-3, TRAV8-4, TRAV8-6, TRAV9-2, TRBJ2-3, TRBJ2-4, TRBJ2-5, TRBJ2-6, TRBJ2-7, TRBV13, TRBV14, TRBV2, TRBV20-1, TRBV20OR9-2, TRBV29-1, TRBV29OR9-2, TRBV5-1, TRBV6-4,
TRBV7-6, TRBV7-9, TRBV8-1, TRBV9, TRCR1, TRDMT1, TRERF1, TREX1, TREX2, TRG-AS1, TRGV1, TRGV2, TRGV3, TRGV4, TRGV5, TRGV5P, TRGV7, TRGV8, TRH, TRHDE, TRIAP1, TRIB1, TRIB2, TRIB3, TRIM11,
TRIM11-AS1, TRIM13, TRIM14, TRIM15, TRIM16, TRIM16L, TRIM17, TRIM2, TRIM23, TRIM24, TRIM25, TRIM26, TRIM28, TRIM3, TRIM32, TRIM33, TRIM35, TRIM36, TRIM37, TRIM38, TRIM39, TRIM4, TRIM41, TRIM44, TRIM45,
TRIM46, TRIM47, TRIM52, TRIM56, TRIM58, TRIM59, TRIM59-IFT80, TRIM61, TRIM62, TRIM65, TRIM67, TRIM68, TRIM69, TRIM7, TRIM8, TRIM9, TRIO, TRIOBP, TRIP10, TRIP11, TRIP12, TRIP13, TRIP4, TRIP6, TRIR,
TRIT1, TRMO, TRMT1, TRMT10A, TRMT10B, TRMT10C, TRMT11, TRMT112, TRMT13, TRMT1L, TRMT2A, TRMT2B, TRMT44, TRMT5, TRMT6, TRMT61A, TRMT61B, TRMT9B, TRMU, TRNAU1AP, TRNP1, TRNT1, TRO, TROAP, TRPA1,
TRPC1, TRPC2, TRPC3, TRPC4AP, TRPM1, TRPM2, TRPM3, TRPM4, TRPM6, TRPM7, TRPM8, TRPS1, TRPT1, TRPV2, TRPV3, TRRAP, TRUB1, TRUB2, TSACC, TSC1, TSC2, TSC22D1, TSC22D1-AS1, TSC22D2, TSC22D3,
TSC22D4, TSEN15, TSEN2, TSEN34, TSEN54, TSFM, TSG101, TSGA10, TSHR, TSHZ1, TSHZ3, TSKU, TSKU-AS1, TSLIG1, TSLIG2, TSLIG3B, TSLIG3C, TSLP, TSN, TSNARE1, TSNAX, TSNAX-DISC1, TSNAX-DT, TSNAXIP1, TSPAN10,
TSPAN11, TSPAN12, TSPAN13, TSPAN14, TSPAN15, TSPAN16, TSPAN17, TSPAN19, TSPAN2, TSPAN3, TSPAN31, TSPAN4, TSPAN5, TSPAN6, TSPAN7, TSPAN9, TSPEAR, TSPEAR-AS1, TSPO, TSPOAP1, TSPOAP1-AS1, TSPYL2, TSPYL5, TSR1, TSR2,
TSR3, TSSC4, TSSK3, TSSK6, TST, TSTD2, TSTD3, TTBK1, TTBK2, TTC12, TTC12-DT, TTC13, TTC14, TTC14-DT, TTC16, TTC17, TTC19, TTC21A, TTC21B, TTC22, TTC23, TTC23L, TTC23L-AS1, TTC24, TTC27,
TTC28, TTC28-AS1, TTC3, TTC31, TTC32, TTC33, TTC34, TTC36-AS1, TTC38, TTC39A, TTC39B, TTC39C, TTC39C-AS1, TTC4, TTC41P, TTC5, TTC6, TTC7A, TTC7B, TTC8, TTC9, TTC9-DT, TTC9B, TTC9C, TTF1,
TTF2, TTI1, TTI2, TTK, TTL, TTLL1, TTLL10, TTLL11, TTLL12, TTLL13, TTLL3, TTLL4, TTLL5, TTLL6, TTLL7, TTLL9, TTPA, TTPAL, TTYH1, TTYH2, TTYH3, TUB, TUBA1A, TUBA1B, TUBA1C,
TUBA3D, TUBA3FP, TUBA4A, TUBA4B, TUBA8, TUBB, TUBB2A, TUBB2B, TUBB3, TUBB4A, TUBB4B, TUBB6, TUBB8, TUBB8P1, TUBB8P4, TUBD1, TUBE1, TUBG1, TUBG2, TUBGCP2, TUBGCP3, TUBGCP4, TUBGCP5, TUBGCP6, TUFM,
TUFT1, TUG1, TULP3, TULP4, TUNAR, TUSC2, TUSC3, TUT1, TUT4, TUT7, TVP23A, TVP23B, TVP23C, TVP23C-CDRT4, TWF1, TWF2, TWF2-DT, TWIST1, TWNK, TWSG1, TWSG1-DT, TXLNA, TXLNG, TXN, TXN2,
TXNDC11, TXNDC12, TXNDC15, TXNDC16, TXNDC17, TXNDC5, TXNDC9, TXNIP, TXNL1, TXNL4A, TXNL4B, TXNRD1, TXNRD2, TYK2, TYMP, TYMS, TYMSP2, TYR, TYRO3, TYSND1, TYW1, TYW1B, TYW2, TYW3, TYW5,
TZMP1, U2AF1, U2AF1L4, U2AF2, U2SURP, U2SURP-AS1, U47924.2, U62317.1, U73169.1, UACA, UAP1, UAP1L1, UBA1, UBA2, UBA5, UBA52, UBA6, UBA6-DT, UBAC1, UBAC2, UBAC2-AS1, UBALD1, UBALD2, UBAP1, UBAP1L,
UBAP2, UBAP2L, UBASH3B, UBB, UBC, UBE2A, UBE2B, UBE2C, UBE2D1, UBE2D2, UBE2D3, UBE2D4, UBE2DNL, UBE2E1, UBE2E2, UBE2E2-DT, UBE2E3, UBE2F, UBE2F-SCLY, UBE2G1, UBE2G2, UBE2H, UBE2I, UBE2J1, UBE2J2,
UBE2K, UBE2L5, UBE2L6, UBE2N, UBE2O, UBE2Q1, UBE2Q2, UBE2Q2P1, UBE2Q2P11, UBE2Q2P12, UBE2Q2P13, UBE2Q2P6, UBE2Q2P7, UBE2R2, UBE2S, UBE2V1, UBE2V1P4, UBE2V2, UBE2Z, UBE3A, UBE3B, UBE3C, UBE3D, UBE4B, UBFD1,
UBIAD1, UBL3, UBL4A, UBL5, UBL7, UBL7-DT, UBN1, UBOX5, UBP1, UBQLN1, UBQLN1-AS1, UBQLN2, UBQLN4, UBR2, UBR3, UBR4, UBR7, UBTD1, UBTD2, UBTF, UBXN1, UBXN10, UBXN11, UBXN2A, UBXN2B,
UBXN4, UBXN6, UBXN7, UBXN7-AS1, UBXN8, UCHL1, UCHL1-DT, UCHL3, UCHL5, UCK1, UCK2, UCKL1, UCP2, UEVLD, UFC1, UFD1, UFD1-AS1, UFL1, UFM1, UFSP1, UFSP2, UGCG, UGDH, UGDH-AS1, UGGT1,
UGGT2, UGP2, UGT8, UHMK1, UHRF1, UHRF2, UICLM, UIMC1, ULBP1, ULBP2, ULBP3, ULK1, ULK2, ULK3, ULK4, UMAD1, UMPS, UNC119, UNC119B, UNC13A, UNC13B, UNC13D, UNC45A, UNC50, UNC5A,
UNC5B, UNC5B-AS1, UNC5C, UNC5CL, UNC79, UNC80, UNC93B1, UNG, UNK, UNKL, UNKL-AS1, UPB1, UPF1, UPF2, UPF3A, UPF3B, UPK3A, UPP1, UPP2, UPRT, UQCC1, UQCC2, UQCC3, UQCC4, UQCC5,
UQCC6, UQCR11, UQCRB, UQCRB-AS1, UQCRBP2, UQCRC1, UQCRC2, UQCRFS1-DT, UQCRH, UQCRQ, URB1, URB2, URGCP, URGCP-MRPS24, URI1, URM1, UROD, UROS, USB1, USE1, USF1, USF2, USF3, USH1C, USH1G,
USHBP1, USO1, USP1, USP10, USP11, USP12, USP13, USP14, USP15, USP18, USP19, USP2, USP2-AS1, USP20, USP21, USP22, USP24, USP25, USP27X, USP27X-DT, USP28, USP3, USP3-AS1, USP30, USP31,
USP32, USP33, USP34, USP34-DT, USP35, USP36, USP37, USP38, USP38-DT, USP39, USP4, USP40, USP42, USP43, USP44, USP46, USP46-DT, USP47, USP48, USP49, USP51, USP53, USP54, USP6NL, USP6NL-AS1,
USP7, USP7-AS1, USP8, USP9X, USPL1, UST, UTP15, UTP18, UTP23, UTP25, UTP3, UTP4, UTP6, UTRN, UTS2B, UVSSA, VAC14, VAMP1, VAMP2, VAMP3, VAMP4, VAMP7, VAMP8, VANGL1, VANGL2,
VAPA, VAPB, VARS1, VARS2, VASH1, VASH2, VASN, VASP, VAT1, Vault-3, VAV1, VAV2, VAV3, VAX2, VCAN, VCF1, VCF2, VCL, VCP, VCPIP1, VCPKMT, VDAC1, VDAC2, VDAC3, VDR,
VEGFA, VEGFB, VEGFC, VEPH1, VESTAR, VEZF1, VEZT, VGF, VGLL2, VGLL3, VGLL4, VHL, VILL, VIM, VIM-AS1, VIPAS39, VIPR1, VIRMA, VIRMA-DT, VKORC1, VKORC1L1, VLDLR, VLDLR-AS1, VMA12, VMA21,
VMA22, VMAC, VMP1, VN1R2, VN1R28P, VN1R38P, VOPP1, VPS11, VPS13A, VPS13A-AS1, VPS13B, VPS13B-DT, VPS13C, VPS13D, VPS16, VPS18, VPS25, VPS26A, VPS26B, VPS26C, VPS28, VPS29, VPS33A, VPS33B, VPS33B-DT,
VPS35, VPS35L, VPS36, VPS37A, VPS37B, VPS37C, VPS37D, VPS41, VPS45, VPS4A, VPS4B, VPS50, VPS51, VPS52, VPS53, VPS54, VPS72, VPS8, VPS9D1, VRK1, VRK2, VRK3, VRTN, VSIG1, VSIG10,
VSIG10L, VSIR, VSNL1, VSTM2A, VSTM2B, VSTM2B-DT, VSTM2L, VSTM4, VSTM5, VTA1, VTI1A, VTI1B, VTN, VTRNA2-1, VWA1, VWA2, VWA3B, VWA5B2, VWA7, VWA8, VWA8-AS1, VWC2, VWCE, VWDE, WAC,
WAPL, WAPL-DT, WARS1, WARS2, WARS2-AS1, WAS, WASF1, WASF2, WASF3, WASH3P, WASHC2A, WASHC2C, WASHC2FP, WASHC3, WASHC4, WASHC5, WASIR2, WASL, WASL-DT, WBP1, WBP2, WBP4, WDCP, WDFY1, WDFY2,
WDFY3, WDFY3-AS2, WDHD1, WDPCP, WDR1, WDR11, WDR11-DT, WDR12, WDR17, WDR18, WDR19, WDR20, WDR24, WDR25, WDR26, WDR27, WDR3, WDR31, WDR33, WDR35, WDR35-DT, WDR36, WDR37, WDR38, WDR4,
WDR41, WDR43, WDR45, WDR45B, WDR46, WDR47, WDR48, WDR5, WDR53, WDR54, WDR59, WDR5B, WDR5B-DT, WDR6, WDR62, WDR64, WDR7, WDR70, WDR73, WDR74, WDR75, WDR76, WDR77, WDR81, WDR82,
WDR83, WDR83OS, WDR86, WDR86-AS1, WDR87, WDR87BP, WDR88, WDR89, WDR90, WDR91, WDR97, WDSUB1, WDTC1, WEE1, WEE2-AS1, WFDC2, WFDC3, WFIKKN1, WFIKKN2, WHR1, WHRN, WHSC1L2P, WIF1, WIPF1, WIPF2,
WIPF3, WIPI1, WIPI2, WIZ, WLS, WNK1, WNK2, WNK3, WNT1, WNT10A, WNT10B, WNT11, WNT2, WNT2B, WNT3, WNT3A, WNT4, WNT5A, WNT5A-AS1, WNT5B, WNT6, WNT7A, WNT7B, WNT9A, WNT9B,
WRAP53, WRAP73, WRN, WRNIP1, WSB1, WSB2, WSCD1, WSCD2, WT1, WT1-AS, WTAP, WTAPP1, WTIP, WWC1, WWC2, WWC2-AS2, WWC3, WWOX, WWP1, WWP2, WWTR1, WWTR1-AS1, XAB2, XBP1, XIAP,
XIST, XK, XKR4-AS1, XKR5, XKR6, XKR7, XKR9, XNDC1N, XPA, XPC, XPNPEP1, XPNPEP3, XPO1, XPO4, XPO5, XPO6, XPO7, XPOT, XPOTP1, XPR1, XRCC1, XRCC2, XRCC3, XRCC5, XRCC6,
XRN1, XRN2, XRRA1, XTBD1, XXYLT1, XYLB, XYLT1, XYLT2, YAE1, YAE1-DT, YAF2, YAP1, YAP1-DT, YAP1P1, YARS1, YARS2, YBEY, YBX1, YBX2, YBX3, YDJC, YEATS2, YEATS4, YES1, YIF1A,
YIF1B, YIPF1, YIPF2, YIPF3, YIPF4, YIPF6, YIPF7, YJU2, YJU2B, YKT6, YLPM1, YME1L1, YOD1, YPEL1, YPEL2, YPEL3, YPEL3-DT, YPEL5, YRDC, YTHDC1, YTHDC2, YTHDF1, YTHDF2, YTHDF3, YWHAE,
YWHAG, YWHAH, YWHAQ, YWHAZ, YY1, YY1AP1, Y_RNA, Z82214.1, Z82244.2, Z83839.2, Z93241.1, Z93930.2, Z94721.1, Z95114.4, Z97205.1, Z97653.1, Z98752.4, Z98884.1, Z99572.1, Z99774.1, Z99943.1, ZAR1L, ZBBX, ZBED1, ZBED11,
ZBED3, ZBED3-AS1, ZBED4, ZBED5, ZBED6, ZBED8, ZBED8L, ZBTB1, ZBTB10, ZBTB11, ZBTB11-AS1, ZBTB12, ZBTB14, ZBTB16, ZBTB17, ZBTB18, ZBTB2, ZBTB20, ZBTB20-AS1, ZBTB21, ZBTB22, ZBTB24, ZBTB25, ZBTB26, ZBTB3,
ZBTB32, ZBTB33, ZBTB34, ZBTB35, ZBTB37, ZBTB38, ZBTB39, ZBTB4, ZBTB40, ZBTB41, ZBTB42, ZBTB44, ZBTB44-DT, ZBTB45, ZBTB46, ZBTB48, ZBTB49, ZBTB5, ZBTB6, ZBTB7A, ZBTB7B, ZBTB7C, ZBTB8A, ZBTB8B, ZBTB9,
ZC2HC1A, ZC2HC1C, ZC3H10, ZC3H11A, ZC3H12A, ZC3H12C, ZC3H12D, ZC3H13, ZC3H14, ZC3H15, ZC3H18, ZC3H3, ZC3H4, ZC3H6, ZC3H7A, ZC3H7B, ZC3H8, ZC3HAV1, ZC3HC1, ZC4H2, ZCCHC10, ZCCHC12, ZCCHC14, ZCCHC17, ZCCHC18,
ZCCHC2, ZCCHC24, ZCCHC4, ZCCHC7, ZCCHC8, ZCCHC9, ZCRB1, ZCWPW1, ZCWPW2, ZDHHC1, ZDHHC11, ZDHHC12, ZDHHC13, ZDHHC14, ZDHHC15, ZDHHC16, ZDHHC17, ZDHHC18, ZDHHC2, ZDHHC21, ZDHHC22, ZDHHC23, ZDHHC24, ZDHHC3, ZDHHC4,
ZDHHC5, ZDHHC6, ZDHHC7, ZDHHC8, ZDHHC8BP, ZDHHC9, ZEB1, ZEB1-AS1, ZEB2, ZEB2-AS1, ZER1, ZFAND1, ZFAND2A, ZFAND2A-DT, ZFAND2B, ZFAND3, ZFAND3-DT, ZFAND4, ZFAND5, ZFAND6, ZFAS1, ZFAT, ZFC3H1, ZFHX2, ZFHX3,
ZFHX3-AS1, ZFHX4, ZFP1, ZFP14, ZFP2, ZFP28, ZFP28-DT, ZFP3, ZFP3-DT, ZFP30, ZFP36, ZFP36L1, ZFP36L2, ZFP37, ZFP42, ZFP57, ZFP62, ZFP64, ZFP69, ZFP69B, ZFP82, ZFP90, ZFP91, ZFPL1, ZFPM1,
ZFPM2, ZFR, ZFR2, ZFTA, ZFTRAF1, ZFX, ZFX-AS1, ZFYVE1, ZFYVE16, ZFYVE19, ZFYVE21, ZFYVE27, ZFYVE28, ZFYVE9, ZGPAT, ZGRF1, ZHX1, ZHX1-C8orf76, ZHX2, ZHX3, ZIC1, ZIC2, ZIC4, ZIK1, ZIM2-AS1,
ZKSCAN2, ZKSCAN2-DT, ZKSCAN3, ZKSCAN4, ZKSCAN5, ZKSCAN7, ZKSCAN8, ZMAT1, ZMAT2, ZMAT3, ZMIZ1, ZMIZ1-AS1, ZMIZ2, ZMPSTE24, ZMYM2, ZMYM3, ZMYM4, ZMYM5, ZMYM6, ZMYND10, ZMYND11, ZMYND12, ZMYND15, ZMYND19, ZMYND8,
ZNF10, ZNF106, ZNF107, ZNF112, ZNF114, ZNF12, ZNF133, ZNF134, ZNF135, ZNF136, ZNF138, ZNF140, ZNF142, ZNF143, ZNF143-AS1, ZNF146, ZNF148, ZNF155, ZNF16, ZNF165, ZNF174, ZNF175, ZNF18, ZNF180, ZNF181,
ZNF182, ZNF184, ZNF185, ZNF189, ZNF19, ZNF195, ZNF2, ZNF20, ZNF200, ZNF202, ZNF205, ZNF211, ZNF212, ZNF213, ZNF213-AS1, ZNF217, ZNF219, ZNF22-AS1, ZNF221, ZNF223, ZNF224, ZNF225, ZNF225-AS1, ZNF226, ZNF227,
ZNF23, ZNF232, ZNF232-AS1, ZNF234, ZNF236, ZNF236-DT, ZNF239, ZNF24, ZNF248, ZNF25, ZNF25-DT, ZNF250, ZNF251, ZNF252P, ZNF252P-AS1, ZNF253, ZNF254, ZNF256, ZNF26, ZNF260, ZNF263, ZNF264, ZNF266, ZNF267, ZNF268,
ZNF271P, ZNF273, ZNF274, ZNF276, ZNF276-AS1, ZNF277, ZNF28, ZNF280A, ZNF280B, ZNF280C, ZNF280D, ZNF282, ZNF284, ZNF285, ZNF286A, ZNF286B, ZNF292, ZNF295-AS1, ZNF296, ZNF3, ZNF30, ZNF302, ZNF304, ZNF316, ZNF318,
ZNF319, ZNF32, ZNF322, ZNF324, ZNF324B, ZNF326, ZNF329, ZNF331, ZNF333, ZNF334, ZNF335, ZNF337, ZNF337-AS1, ZNF33A, ZNF33B, ZNF34, ZNF341, ZNF341-AS1, ZNF343, ZNF345, ZNF346, ZNF347, ZNF35, ZNF350, ZNF354A,
ZNF354B, ZNF354C, ZNF358, ZNF362, ZNF365, ZNF367, ZNF37A, ZNF37BP, ZNF382, ZNF383, ZNF384, ZNF385A, ZNF385D, ZNF391, ZNF394, ZNF395, ZNF397, ZNF398, ZNF407, ZNF407-AS1, ZNF408, ZNF41, ZNF410, ZNF414, ZNF416,
ZNF417, ZNF418, ZNF419, ZNF420, ZNF423, ZNF425, ZNF426, ZNF426-DT, ZNF428, ZNF43, ZNF432, ZNF433-AS1, ZNF436, ZNF436-AS1, ZNF438, ZNF439, ZNF440, ZNF442, ZNF444, ZNF445, ZNF446, ZNF449, ZNF45, ZNF451, ZNF460,
ZNF460-AS1, ZNF461, ZNF462, ZNF467, ZNF468, ZNF470, ZNF470-DT, ZNF473, ZNF474-AS1, ZNF475, ZNF48, ZNF483, ZNF485, ZNF487, ZNF488, ZNF490, ZNF491, ZNF496, ZNF497, ZNF500, ZNF501, ZNF502, ZNF503, ZNF503-AS1, ZNF503-AS2,
ZNF506, ZNF507, ZNF510, ZNF511, ZNF511-PRAP1, ZNF512B, ZNF513, ZNF514, ZNF516, ZNF516-AS1, ZNF517, ZNF518A, ZNF518B, ZNF521, ZNF524, ZNF525, ZNF526, ZNF527, ZNF528, ZNF528-AS1, ZNF529, ZNF529-AS1, ZNF530, ZNF532, ZNF536,
ZNF540, ZNF541, ZNF542P, ZNF544, ZNF546, ZNF548, ZNF549, ZNF550, ZNF551, ZNF552, ZNF554, ZNF555, ZNF557, ZNF558, ZNF559, ZNF559-ZNF177, ZNF561, ZNF561-AS1, ZNF562, ZNF564, ZNF565, ZNF566, ZNF566-AS1, ZNF567, ZNF568,
ZNF569, ZNF56P, ZNF57, ZNF570, ZNF571-AS1, ZNF572, ZNF573, ZNF574, ZNF575, ZNF576, ZNF578, ZNF580, ZNF581, ZNF582, ZNF582-DT, ZNF583, ZNF584, ZNF585A, ZNF585B, ZNF586, ZNF587, ZNF587B, ZNF589, ZNF592, ZNF593,
ZNF594, ZNF594-DT, ZNF596, ZNF598, ZNF599, ZNF600, ZNF605, ZNF606, ZNF606-AS1, ZNF607, ZNF608, ZNF609, ZNF610, ZNF611, ZNF613, ZNF614, ZNF615, ZNF616, ZNF618, ZNF619, ZNF620, ZNF621, ZNF622, ZNF623, ZNF624,
ZNF627, ZNF628, ZNF629, ZNF638, ZNF639, ZNF641, ZNF644, ZNF646, ZNF649, ZNF652, ZNF652-AS1, ZNF653, ZNF654, ZNF655, ZNF66, ZNF662, ZNF664, ZNF668, ZNF669, ZNF670, ZNF670-ZNF695, ZNF672, ZNF674, ZNF674-AS1, ZNF675,
ZNF684, ZNF687, ZNF687-AS1, ZNF688, ZNF689, ZNF691, ZNF691-DT, ZNF692, ZNF692-DT, ZNF695, ZNF696, ZNF697, ZNF699, ZNF7, ZNF70, ZNF701, ZNF702P, ZNF703, ZNF704, ZNF706, ZNF708, ZNF709, ZNF71, ZNF710, ZNF710-AS1,
ZNF711, ZNF713, ZNF717, ZNF721, ZNF736, ZNF74, ZNF740, ZNF746, ZNF747, ZNF747-DT, ZNF749, ZNF75A, ZNF75D, ZNF76, ZNF761, ZNF763, ZNF764, ZNF765, ZNF766, ZNF767P, ZNF768, ZNF77, ZNF770, ZNF771, ZNF772,
ZNF773, ZNF774, ZNF775, ZNF778, ZNF778-DT, ZNF780A, ZNF781, ZNF782, ZNF783, ZNF784, ZNF785, ZNF786, ZNF787, ZNF789, ZNF79, ZNF790, ZNF790-AS1, ZNF791, ZNF792, ZNF793, ZNF793-AS1, ZNF799, ZNF8, ZNF8-DT, ZNF8-ERVK3-1,
ZNF800, ZNF804A, ZNF804B, ZNF805, ZNF808, ZNF81, ZNF814, ZNF816, ZNF816-ZNF321P, ZNF821, ZNF827, ZNF829, ZNF83, ZNF830, ZNF835, ZNF836, ZNF837, ZNF839, ZNF84, ZNF84-DT, ZNF841, ZNF843, ZNF85, ZNF850, ZNF850-DT,
ZNF852, ZNF853, ZNF860, ZNF862, ZNF865, ZNF875, ZNF879, ZNF880, ZNF891, ZNF892, ZNFX1, ZNG1B, ZNHIT1, ZNHIT2, ZNHIT3, ZNHIT6, ZNRD2, ZNRF1, ZNRF2, ZNRF3, ZNRF3-AS1, ZPBP, ZPBP2, ZPLD1, ZPR1,
ZRANB2, ZRANB2-DT, ZRANB3, ZRSR2, ZSCAN1, ZSCAN12, ZSCAN16, ZSCAN16-AS1, ZSCAN18, ZSCAN2, ZSCAN20, ZSCAN22, ZSCAN23, ZSCAN25, ZSCAN26, ZSCAN29, ZSCAN30, ZSCAN31, ZSCAN32, ZSCAN5A, ZSCAN9, ZSWIM4, ZSWIM5, ZSWIM6, ZSWIM7,
ZSWIM8, ZSWIM9, ZUP1, ZW10, ZWILCH, ZWINT, ZXDB, ZXDC, ZYG11A, ZYG11B, ZYX, ZZEF1, ZZZ3
